regulation of glucocorticoid metabolic process
Homo sapiens, Gene Ontology annotations

Any process that modulates the frequency, rate or extent of the chemical reactions and pathways involving glucocorticoids.

Identifier: GO:0031943
Synonyms: regulation of glucocorticoid metabolism
Parent terms: is a regulation of steroid metabolic process; is a regulation of hormone metabolic process
Regulates: regulates glucocorticoid metabolic process
Child terms with annotated genes: regulation of glucocorticoid biosynthetic process (10)
Aspect: biological process
Evidence codes: IDA direct assay; IEA electronic annotation

Genes annotated directly (2):
- GAL (galanin and GMAP prepropeptide): involved in, IEA
- STUB1 (STIP1 homology and U-box containing protein 1): involved in, IDA PMID:11146632

Further genes annotated to more specific terms (10):
NR5A2, DGKQ, WNT4, MC2R, DKK3, REST, BMP2, H6PD, BMP5, POMC
